Relations of Homo sapiens EXOC5 in MSigDB transcription factor motif sets, through Pathway Commons

EXOC5 has its expression controlled by ELK1; ETV7; FOXO4; GABPA; GABPB1; GABPB2; MYOD1; MYOG; POU2F1; REPIN1; SOX9; UBP1; VSX1.